Organism: Homo sapiens
Source: Harmonizome
Sets of proteins targeted by drugs by data aggregation

DERENOFYLLINE: ADORA1, ADORA2B, ADORA3, ADORA2A
METHYL YELLOW: NFE2L2, AR
MPC-MECA: ADORA3
FORMESTANE: CYP1B1, CYP19A1, TARDBP, AR
ETONITAZENE: OPRD1, OPRK1, OPRM1, AR
PERMETHRIN: GFAP, XK, ATM, GMNN
  A cyclopropanecarboxylate ester in which the esterifying alcohol is 3-phenoxybenzyl alcohol and the cyclopropane ring is substituted with a 2,2-dichlorovinyl group and with gem-dimethyl groups. (Chemical Entities of Biological Interest Ontology, CHEBI_34911)
POZELIMAB: C5
FX1: BCL6
ARI-3099: APEH, FAP
TOMATINE: AR
OSILODROSTAT PHOSPHATE: CYP11B1
LAS101057: ADORA2B
ABL127: PPME1
AMPIROXICAM: COX8A, AR
AB-MECA: ADORA3, ADORA2A
DICHLORODIMETHYLSTANNANE: NFE2L2, AR
[3H]DPCPX: ADORA2B, ADORA1
FURAFYLLINE: MEN1, KMT2A, NFKB1, CYP1A2
DCLK1-IN-1: DCLK2, DCLK1, MAPK7, LRRK2
SECURININE: AR
FLUOROSALAN: HTT, GMNN, AR
FLUOXASTROBIN: NR1H4, PPARG, NFE2L2, AR
LEVOBETAXOLOL HYDROCHLORIDE: ADRB1
(R)-NFPS: SLC6A9, CYP2C9, CYP2C19
DOCUSATE SODIUM: NFE2L2, AR
DCMU: APEX1
OT-730: ADRB1, ADRB2
CEFPODOXIME PROXETIL: AR
PARAMETHASONE ACETATE: NR3C1, AR
SANGIVAMYCIN: BCL2L1, JUN

Collection: DGIdb Drug Targets 2026
